Organism: Mus musculus (genes given as human orthologs)
Source: Harmonizome dataset MPO Gene-Phenotype Associations
Set type: phenotype
Association: gene-phenotype associations from phenotyping studies of knockout mice
Measurement: association by various assays depending on phenotype

Genes (76):
EREG, TMEM79, TAX1BP1, FOXO3, CLPP, SCARF1, PSTPIP2, JAK1, SH3BP2, TNF, DSG4, IL36RN, IL17RA, SHARPIN, MME, REL, TRIM21, CARD11, IRF2, VDR, SLC30A4, ITGB2, BLMH, TINF2, IKBKG,
IL1RN, FTO, SCARA5, FLG, CACNA1C, MTA2, TBK1, PKP3, CHUK, NOS2, PTPN6, NDFIP1, ZFP36, CTSV, TOM1L2, TOP3B, TRPV3, WDR1, ALOX15, NFKBIA, ADAM17, TRAF3IP2, DIAPH1, ITGB3, BRCA1,
PPARD, POLB, SOCS1, RELB, TGFB1, FADS2, ACKR2, ARIH2, HIC1, RAG2, FASLG, NLRP3, LORICRIN, DSC1, NFKBIZ, MPZL3, TREX1, MEFV, FOXP3, ELOVL3, STAT6, PLCG2, RAG1, KITLG, CTSE,
CD109

Set: skin inflammation
A skin disease characterized by itchy, erythematous, vesicular, weeping and crusting patches of skin. (Human Disease Ontology, DOID_2723)
Link: http://www.informatics.jax.org/searches/Phat.cgi?id=MP:0004947
